# syndromic intellectual disability

Organism: Drosophila melanogaster
Source: Alliance of Genome Resources disease annotations
Evidence codes: IEA electronic annotation

An intellectual disability that is characterized by the presence of associated medical and behavioral sign and symptoms.

Associated genes (29):
- Atg8a (Autophagy-related 8a): implicated, CEA (P{TRiP.HMS01328}unspecified) PMID:38882929
- Br140 (Bromodomain-containing protein, 140kD): implicated via orthology, IEA based on Brpf1 (Mmu)
- CenG1A (Centaurin gamma 1A): implicated, CEA (Df(2L)BSC252|CenG1A<Δ9>) PMID:37470098; CEA (CenG1A<Δ9>) PMID:37470098
- CG11109 (uncharacterized protein): implicated, CEA (Nsun6<Δ44>) PMID:37226891
- CG2017 (uncharacterized protein): implicated, CEA (PBac{IT.GAL4}Gtpbp2<0269-G4>) PMID:38118446; CEA (P{TRiP.HMS00976}unspecified) PMID:38118446; CEA (PBac{IT.GAL4}Gtpbp2<0269-G4>|PBac{IT.GAL4}Gtpbp2<0758-G4>) PMID:38118446; 1 more
- CG8320 (uncharacterized protein): implicated, CEA (TI{KozakGAL4}Tmem208<CR70040-KO-kG4>) PMID:38381787; CEA (P{GD3793}unspecified) PMID:38381787 | implicated via orthology, IEA based on TMEM208 (Hsa)
- dom (domino): implicated, CEA (P{TRiP.HMS02208}unspecified) PMID:39708813; CEA (P{TRiP.HMS00142}unspecified) PMID:39708813
- E(z) (Enhancer of zeste): implicated, CEA (PBac{αTub84B-EGFP-E(z).A691G}unspecified) PMID:37314226; CEA (PBac{UAS-E(z).A691G}unspecified) PMID:37314226
- fry (furry): implicated, CEA (fry<1>) PMID:38479391; CEA (fry<1>|fry<F2024L.RMCE>) PMID:38479391; CEA (fry<1>|fry<Y3410C.RMCE>) PMID:38479391; 3 more
- GABA-B-R2 (metabotropic GABA-B receptor subtype 2): implicated via orthology, IEA based on GABBR2 (Hsa)
- gpp (grappa): implicated, CEA (gpp<XXV>|TI{CRIMIC.TG4.1}gpp<CR70526-TG4.1>) PMID:37827158; CEA (gpp<XXV>) PMID:37827158; CEA (TI{CRIMIC.TG4.1}gpp<CR70526-TG4.1>) PMID:37827158 | implicated via orthology, IEA based on DOT1L (Hsa)
- Graf (GTPase regulator associated with FAK): implicated via orthology, IEA based on Ophn1 (Mmu)
- Kdm5 (Lysine demethylase 5): implicated, CEA (Kdm5<140>) PMID:33729157; CEA (P{TRiP.GLV21071}unspecified) PMID:33729157
- l(2)gd1 (lethal (2) giant discs 1): implicated, CEA (P{TRiP.JF02619}unspecified) PMID:39168639
- mnb (minibrain): implicated, CEA (P{UAS-mnb.D401ter.FLAG}unspecified) PMID:32555303
- Mrtf (Myocardin-related transcription factor): implicated, CEA (Mrtf<Δ7>|PBac{UAS-hMRTFB.R104G.HA}unspecified) PMID:37013900 | implicated via orthology, IEA based on MRTFB (Hsa)
- Pdzd8 (PDZ domain containing 8): implicated, CEA (P{GD3325}unspecified) PMID:35227461
- Prp19 (Pre-RNA processing factor 19): implicated, CEC (P{TRiP.HMS00652}unspecified) PMID:37962958 | implicated via orthology, IEA based on PRPF19 (Hsa)
- Psc (Posterior sex combs): implicated via orthology, IEA based on PCGF2 (Hsa)
- Rpn6 (Regulatory particle non-ATPase 6): implicated, CEA (P{TRiP.JF03317}unspecified) PMID:38866022
- Rpt5 (Regulatory particle triple-A ATPase 5): implicated, CEA (P{TRiP.HMJ21204}unspecified) PMID:37256937; CEA (P{TRiP.HMS00417}unspecified) PMID:37256937
- Trs23 (TRAPP subunit 23): implicated via orthology, IEA based on TRS23 (Sce)
- Trs33 (TRAPP subunit 33): implicated via orthology, IEA based on trappc6b (Dre)
- U2af50 (U2 small nuclear riboprotein auxiliary factor 50): implicated, CEC (P{TRiP.JF02693}unspecified) PMID:37962958
- Ubc6 (Ubiquitin conjugating enzyme 6): implicated, CEA (P{EPgy2}Ubc6<EY04634>) PMID:23685073; CEA (P{3'EPgy2}Ubc6<Δ1>) PMID:23685073
- unc79 (uncoordinated 79): implicated, CEA (P{TRiP.HMC03213}unspecified) PMID:37183800
- Upf1 (Upf1 RNA helicase): implicated, CEA (P{UAS-Upf1.D294del}unspecified) PMID:39571789; CEA (P{UAS-Upf1.D643N}unspecified) PMID:39571789
- Ykt6 (YKT6 v-SNARE): implicated, CEA (PBac{Ykt6.GR.Y65C}unspecified) PMID:38522068; CEC (TI{KozakGAL4}Ykt6<CR70461-KO-kG4>|Ykt6<L162Q>) PMID:38522068; CEC (P{EP}Ykt6<G808>|TI{KozakGAL4}Ykt6<CR70461-KO-kG4>) PMID:38522068; 5 more
- Zmynd8 (Zinc finger MYND-type containing 8): implicated, CEA (P{KK108842}unspecified) PMID:35916866

Further genes annotated to more specific terms (63):
nonA, Rab39, CG12259, al, APC7, HUWE1, Nhe3, CG32075, Sms, nonA-l, lilli, Hs6st, CG2246, kto, ClC-c, CG13001, dop, eIF2γ, CG6066, Ptx1, scu, RpL10, tho2, GluRIB, SA1,
svp, dco, Cul4, CASK, Nrx-1, alka, XNP, bel, glo, FoxP, mim, skd, faf, Rab3-GAP, siz, Prps, PolA1, hbn, CG6927, cyst, AP-1sigma, Isha, ort, Dhdds, Taf1,
ATP6AP2, HisCl1, cnk, pHCl-1, GluRIA, app, GluClalpha, msl-3, CG5087, Tap42, Upf3, PQBP1, SA2

Identifier: DOID:0050888
Parent terms: is a intellectual disability
Child terms with annotated genes: syndromic X-linked intellectual disability (54); Pan-Chung-Bellen syndrome (1); Fliedner-Zweier syndrome (1); Ferguson-Bonni neurodevelopmental syndrome (1); impaired intellectual development and distinctive facial features with or without cardiac defects (1); neurodevelopmental disorder with midbrain and hindbrain malformations (1); developmental delay and seizures with or without movement abnormalities (1); intellectual developmental disorder with ocular anomalies and distinctive facial features (1); intellectual disability-severe speech delay-mild dysmorphism syndrome (1); Pitt-Hopkins-like syndrome 2 (1); mega-corpus-callosum syndrome with cerebellar hypoplasia and cortical malformations (1); Kaufman oculocerebrofacial syndrome (1); Bosch-Boonstra-Schaaf optic atrophy syndrome (1); Martsolf Syndrome (1)
